tachykinin receptor signaling pathway (GO:0007217)
Drosophila melanogaster, FlyEnrichr library GO Biological Process GeneRIF Predicted zscore

Set type: genes predicted for the term from their co-expression with genes already linked to it

Genes (122):
- cpo (couch potato)
- Cadps (Calcium-dependent secretion activator)
- Pka-C1 (Protein kinase, cAMP-dependent, catalytic subunit 1)
- mei-P26 (meiotic P26)
- Dap160 (Dynamin associated protein 160)
- CASK (CASK)
- Pdfr (Pigment-dispersing factor receptor)
- sr (stripe)
- Actbeta (Activin-beta)
- AstC-R2 (Allatostatin C receptor 2)
- Nlg3 (Neuroligin 3)
- Dop1R1 (Dopamine 1-like receptor 1)
- lap (like-AP180)
- sNPF (short neuropeptide F precursor)
- tow (target of wingless)
- slgA (sluggish A)
- nwk (nervous wreck)
- Dh44-R1 (Diuretic hormone 44 receptor 1)
- futsch (futsch)
- Nep1 (Neprilysin 1)
- brp (bruchpilot)
- Rbfox1 (RNA-binding Fox protein 1)
- qvr (quiver)
- Rab3 (Rab3)
- Nlg2 (Neuroligin 2)
- pHCl-1 (pH-sensitive chloride channel 1)
- FMRFaR (FMRFamide Receptor)
- cmpy (crimpy)
- Csas (CMP-sialic acid synthase)
- 2mit (2mit)
- CRMP (Collapsin Response Mediator Protein)
- AstC-R1 (Allatostatin C receptor 1)
- Gad1 (Glutamic acid decarboxylase 1)
- Ggamma1 (G protein gamma subunit 1)
- Gfrl (Glial cell line-derived neurotrophic family receptor-like)
- unc-104 (uncoordinated-104)
- Pvf3 (PDGF- and VEGF-related factor 3)
- ths (thisbe)
- Klp64D (Kinesin-like protein at 64D)
- mGluR (metabotropic Glutamate Receptor)
- Nf1 (Neurofibromin 1)
- TyrR (Tyramine receptor)
- Lar (Leukocyte-antigen-related-like)
- repo (reversed polarity)
- Snap25 (Synaptosomal-associated protein 25kDa)
- Pde6 (Phosphodiesterase 6)
- Rbp (RIM-binding protein)
- toy (twin of eyeless)
- Syt1 (Synaptotagmin 1)
- elav (embryonic lethal abnormal vision)
- Trhn (Tryptophan hydroxylase neuronal)
- pan (pangolin)
- alphaSnap (alpha Soluble NSF attachment protein)
- Atg1 (Autophagy-related 1)
- Syn (Synapsin)
- sns (sticks and stones)
- Sh (Shaker)
- Aplip1 (APPL-interacting protein 1)
- Hs3st-B (Heparan sulfate 3-O sulfotransferase-B)
- Cds (CDP-diacylglycerol synthase)
- List (Lithium-inducible SLC6 transporter)
- Cow (Carrier of Wingless)
- Rh7 (Rhodopsin 7)
- inaE (inactivation no afterpotential E)
- Schip1 (Schwannomin interacting protein 1)
- Ae2 (Anion exchanger 2)
- unc79 (uncoordinated 79)
- aPKC (atypical protein kinase C)
- Plc21C (Phospholipase C at 21C)
- Sema1a (Semaphorin 1a)
- robo3 (roundabout 3)
- rg (rugose)
- Ten-a (Tenascin accessory)
- 5-HT2B (5-hydroxytryptamine (serotonin) receptor 2B)
- AstA (Allatostatin A)
- Galphao (G protein alpha subunit o)
- Tace (tace)
- stmA (stambha A)
- DopEcR (Dopamine/Ecdysteroid receptor)
- Lis-1 (Lissencephaly-1)
- tau (tau)
- hook (hook)
- nSyb (neuronal Synaptobrevin)
- Nep3 (Neprilysin 3)
- Tusp (tusp)
- Alk (Anaplastic lymphoma kinase)
- fwe (flower)
- 5-HT1A (5-hydroxytryptamine (serotonin) receptor 1A)
- Ace (Acetylcholine esterase)
- side (sidestep)
- Dscam2 (Down syndrome cell adhesion molecule 2)
- beat-Ia (beaten path Ia)
- CaMKII (Calcium/calmodulin-dependent protein kinase II)
- shi (shibire)
- cpx (complexin)
- Octalpha2R (alpha2-adrenergic-like octopamine receptor)
- Syt4 (Synaptotagmin 4)
- ewg (erect wing)
- Ddc (Dopa decarboxylase)
- wit (wishful thinking)
- Shal (Shaker cognate l)
- miple1 (midkine and pleiotrophin 1)
- Hs3st-A (Heparan sulfate 3-O sulfotransferase-A)
- tutl (turtle)
- jeb (jelly belly)
- Appl (beta amyloid protein precursor-like)
- Lrp4 (LDL receptor related protein 4)
- unc-13 (unc-13)
- Vha100-1 (Vacuolar H[+] ATPase 100kD subunit 1)
- Zyx (Zyxin)
- Scgbeta (Sarcoglycan beta)
- comt (comatose)
- RabX4 (RabX4)
- Sik2 (Salt-inducible kinase 2)
- Nrx-1 (Neurexin 1)
- bchs (blue cheese)
- Drep3 (DNA fragmentation factor-related protein 3)
- Oamb (Octopamine receptor in mushroom bodies)
- Atpalpha (Na pump alpha subunit)
- Pur-alpha (Purine-rich binding protein-alpha)
- chn (charlatan)
- fred (friend of echinoid)
